Organism: Homo sapiens
Source: Enrichr library DisGeNET
Set type: genes associated with a disease
Resource: https://www.disgenet.org

Genes (232):
NDUFS4, PCCB, ST3GAL5, PHF6, SUCLA2, TIMMDC1, RRAS, UBE3A, SOX11, ERCC6, LMBRD1, ARMC9, ACADS, B9D1, NUBPL, FOXRED1, SCNN1B, TPM2, FLI1, TBL1XR1, NDUFAF2, BCKDHA, RAI1, PEX11B, CPLANE1,
KIAA0586, KAT6B, SCN9A, NIPBL, SMARCB1, KANSL1, ERCC2, PEX16, CREBBP, WNK1, SOS2, NDUFB9, SLC46A1, CRLF1, CEP104, MCCC1, RYR1, OFD1, CEP41, PSAT1, NDUFAF4, HLCS, TMEM67, GABRD, EED,
TSFM, SKI, NDUFB3, KRAS, OCRL, ARID2, NSD1, RETREG1, B3GLCT, COL11A2, TCTN2, FLII, VRK1, PEX3, CLDN16, DLEC1, IQSEC2, MOGS, CHD7, SRCAP, PEX13, COL6A2, CCDC88A, COL6A3, KCNK9,
MTR, TREX1, LIFR, ARID1A, ATP6V0A2, MAP2K1, SCNN1G, SMARCA4, KDM6A, ELN, PEX19, CC2D2A, VPS13B, FGFR2, DEAF1, PEX12, NDUFA11, LZTR1, ARX, ELP1, EMG1, AVPR2, PMM2, PEX14, LAMA2,
KCNAB2, PAX8, WFS1, FKRP, CPT2, BCS1L, TMEM126B, RAB3GAP2, CEP120, MMAB, ERCC5, NRAS, KMT2A, MLXIPL, TCF4, PEX2, ASXL2, ZNHIT3, PEX6, TCTN1, MKS1, DPYS, MECP2, RPGRIP1L, A2ML1,
NDUFAF5, AQP2, RERE, ARID1B, REV3L, WWOX, BCKDHB, NDUFA1, PRDM16, PLXND1, ATP7A, NDUFS1, CYP11B2, SLC9A6, COL6A1, RAF1, SETD2, CSPP1, BIN1, SLC6A8, HSD17B4, IGF2, ORC1, SETD5, CLCF1,
MBD5, SOS1, PEX1, EP300, SMPD1, DGUOK, CISD2, NDUFAF3, SEMA3E, NDUFAF1, GCDH, FLNA, DDC, APC2, MMACHC, SUZ12, MYH3, ACTA1, INPP5E, RIT1, HYLS1, MRPS16, RNF6, KATNIP, HSPD1,
EZH2, PEX26, PEX10, MMAA, TGFBR2, BRAF, SMC3, KIF1A, TMEM237, CASR, DBT, RASA2, HDAC8, PTPN11, SLC16A2, RAB3GAP1, DMPK, SIN3A, CHRNE, NDUFV1, HADH, RPS6KA3, SMC1A, OPA1, DHCR7,
CPT1A, NDUFS6, EFTUD2, COLQ, PNPO, NALCN, PCCA, SCO2, ASL, ERCC1, ARL13B, KMT2D, PIBF1, BUB1B, TXNL4A, NDUFS2, PANK2, SCNN1A, RAD21, TRMU, PEX5, NDUFS3, NDUFV2, INSR, TSPYL1,
FLCN, SAMHD1, SMARCE1, MOCS1, AHI1, MAP2K2, BTD

Gene set: Feeding difficulties in infancy
